CGB2 (Homo sapiens): relations recorded in curated interaction databases

CGB2 interacts with ABI1 (IntAct/BioGRID) [PMID 28514442, 33961781]; ABI2 (IntAct/BioGRID) [PMID 28514442, 33961781]; CAMK1 (IntAct/BioGRID) [PMID 28514442, 33961781]; CFTR (IntAct) [PMID 35156780]; CGB1 (IntAct/BioGRID) [PMID 28514442]; CYFIP1 (IntAct/BioGRID) [PMID 28514442, 33961781]; CYFIP2 (IntAct/BioGRID) [PMID 28514442, 33961781]; KDM2A (IntAct/BioGRID) [PMID 28514442, 33961781]; MTA2 (IntAct/BioGRID) [PMID 28514442, 33961781]; MTA3 (IntAct/BioGRID) [PMID 28514442, 33961781]; NCKAP1 (IntAct/BioGRID) [PMID 28514442, 33961781]; NXN (IntAct/BioGRID) [PMID 28514442, 33961781]; PITRM1 (IntAct/BioGRID) [PMID 28514442, 33961781]; PMPCA (IntAct/BioGRID) [PMID 28514442]; PMPCB (BioGRID) [PMID 33961781]; WASF1 (IntAct/BioGRID) [PMID 28514442, 33961781].